GO term: positive regulation of apoptotic process
Species: Macaca mulatta
Database: Gene Ontology annotations
Description: Any process that activates or increases the frequency, rate or extent of cell death by apoptotic process.
Identifier: GO:0043065
Synonyms: up regulation of apoptosis; up-regulation of apoptosis; upregulation of apoptosis
Parent terms: is a regulation of apoptotic process; is a positive regulation of programmed cell death
Regulates: positively regulates apoptotic process
Child terms with annotated genes: positive regulation of muscle cell apoptotic process (10); positive regulation of myeloid cell apoptotic process (5); positive regulation of neuron apoptotic process (25); positive regulation of execution phase of apoptosis (15); positive regulation of epithelial cell apoptotic process (6); positive regulation of apoptotic process involved in development (2); positive regulation of leukocyte apoptotic process (14); positive regulation of anoikis (4); positive regulation of fibroblast apoptotic process (6); positive regulation of endothelial cell apoptotic process (17); positive regulation of apoptotic signaling pathway (79)
Aspect: biological process
Evidence codes: IBA biological aspect of ancestor; IEA electronic annotation; ISS sequence or structural similarity

Genes annotated directly (4):
- TNF (tumor necrosis factor): involved in, IEA; ISS
- BAX (BCL2 associated X, apoptosis regulator): involved in, IEA; ISS
- TP53 (tumor protein p53): involved in, IEA; ISS
- STAT1 (signal transducer and activator of transcription 1): acts upstream of or within positive effect, ISS

Genes annotated directly: involved in, IEA (130):
A0A1D5QGH4, ABL1, ADAMTSL4, AHCYL1, AIFM1, ANKRD1, ANO6, APAF1, APBB1, ARL6IP5, ATF6, ATG7, ATM, BARD1, BBC3, BCL10, BCL6, BID, BIN1, C1QBP, C2H3orf38, CALHM2, CASP2, CASP3, CASP6,
CASP9, CCAR2, CIDEB, CLIP3, CLU, CRADD, CSRNP3, CTLA4, CTNNB1, CTNNBL1, CTSD, CYP1B1, DAB2IP, DCUN1D3, DDX20, DDX3X, DIABLO, DNAJA1, E2F1, ECT2, EMILIN2, ERCC3, F2R, FADD, FAM162A,
FANK1, FOXA1, FOXL2, FOXO1, FOXO3, GADD45A, GADD45B, GADD45G, GPLD1, GSN, GZMA, HOXA5, HRG, HTT, IFIT2, IGFBP3, IL6, IP6K2, IRF5, ITPR1, KCNMA1, MAP3K20, MAP3K5, MCL1, MCU,
MELK, MOAP1, NCOA1, NET1, NEURL1, NEUROD1, NGFR, NLRC4, OMA1, PDCD5, PHLDA2, PIP5KL1, PMAIP1, PRR7, PTPA, PYCARD, QRICH1, RACK1, RBCK1, RBM5, RIPK1, RIPK2, RNF122, RPS6KA2, RRP1B,
SAP18, SCIN, SFRP1, SFRP2, SFRP4, SIAH1, SIRT1, SLC27A4, SLIT2, SMPD1, SOX4, SPDEF, STK17A, STPG1, TCTN3, TFAP4, TGFB2, TGFBR1, TMC8, TNFRSF12A, TNFRSF8, TNFSF10, TOP2A, TSC22D1, UBE2Z,
USP27X, UTP11, WNT10B, ZNF10, ZNF622

Genes annotated directly: involved in, IBA (27):
BIK, ZBP1, MAP3K10, BCL2, STK3, BCL2L10, DAPK3, ACIN1, BCL2L1, DAPK2, A0A5F7ZZG6, LOC706568, TNFRSF10A, A0A1D5Q6Q1, TFPT, MAPK8, LATS2, SAV1, ASB17, JMY, LATS1, LOC713572, TNFRSF10B, HTRA1, HTRA4,
CASP12, BCL2A1

Genes annotated directly: involved in, IEA; IBA (9):
STK4 BOK HTRA2 BNIP3L BNIP3 PHLDA3 BAK1 DAPK1 BCL2L11

Genes annotated directly: involved in, IBA; IEA (15):
ING4, PLEKHN1, LOC114675515, SPHK2, AIFM2, MTCH1, TRIM35, BAD, BMF, UBD, TGM2, DUSP6, PHLDA1, GRAMD4, MTCH2

Genes annotated directly: involved in, ISS (4):
FLCN GPER1 LILRB1 MLLT11

Further genes annotated to more specific terms (126):
IL12A, TFAP2B, TNFSF11, BACE1, CD160, GRN, DEDD2, NOTCH1, PTGIS, THBS1, CD40, E2F3, PLCG1, ATF3, SP1, BECN1, AKR1C1, AGTR2, DLC1, CD274, NACC2, CASP10, F7FL02, ADRB1, PIK3CD,
PRELID1, CASP4, TP53BP2, TP53BP1, SIK1, LOC711440, CASP8, PERP, PIK3CB, FIS1, LTA, SFPQ, G0S2, CCL3, GSDME, MYBBP1A, TRAF2, RPS3, ADRB2, FNIP1, PML, RGCC, RPP21, WWOX, FAP,
DDIT3, S100A9, AGT, FASLG, LTBR, NCK2, LCK, INHBA, BCL2L14, CASP5, TLR6, SOD1, PIAS4, IDO1, CASP7, LTK, CD40LG, TNFSF14, IL12B, ITGA4, ZC3H8, IL10, IFNG, IFNB1, TRIM39,
LTB, NKX3-1, ZC3H12A, CARM1, STYXL1, F3, PTRH2, VNN1, TNFRSF1A, ECSCR, PAWR, FBXW7, PAK2, TLR4, SOD2, CCL5, MYC, PLA2G1B, TGFB1, RPL26, S100A8, BRMS1, TNFSF12, STK17B, ING5,
TP63, CYLD, ADIPOQ, TRAF7, ATF4, WNT5A, ITM2C, RAPGEF2, BCLAF1, PRKCI, TNFSF15, NCK1, PPP2R1B, BCAP31, SIRT2, PCSK9, MFN2, MSX1, RNF183, NHERF1, PLA2R1, BTG1, PDCD4, PRNP, TPD52L1,
ANXA1
